# osteoblast proliferation (GO:0033687)

Organism: Homo sapiens
Source: miEAA, GO Annotations indirect mature

microRNAs (25):
- hsa-miR-1285-3p
- hsa-miR-155-5p
- hsa-miR-181a-5p
- hsa-miR-196a-3p
- hsa-miR-2278
- hsa-miR-26b-5p
- hsa-miR-299-3p
- hsa-miR-3187-3p
- hsa-miR-3187-5p
- hsa-miR-335-5p
- hsa-miR-3658
- hsa-miR-4491
- hsa-miR-4529-5p
- hsa-miR-4657
- hsa-miR-4661-5p
- hsa-miR-5189-5p
- hsa-miR-612
- hsa-miR-6507-5p
- hsa-miR-661
- hsa-miR-663b
- hsa-miR-6719-3p
- hsa-miR-6860
- hsa-miR-7108-5p
- hsa-miR-93-5p
- hsa-miR-939-3p
